# PMC3875633 F4

Organism: Homo sapiens
Source: Enrichr library PFOCR Pathways 2023
Set type: genes read from a pathway figure of a published paper
Resource: https://pfocr.wikipathways.org/

Genes (9):
AURKA, BSG, CCR4, EGFR, IGFBP2, MMP25, POSTN, RELA, SPDEF

Study: PMC3875633
